Organism: Mus musculus
Source: miEAA, miRPathDB GO Biological process mature

microRNAs (2):
mmu-miR-687, mmu-miR-3113-5p

microRNA set: pyrimidine nucleotide biosynthetic process
